glycogen binding
Gallus gallus, Gene Ontology annotations

Binding to glycogen.

Identifier: GO:2001069
Parent terms: is a polysaccharide binding
Aspect: molecular function
Evidence codes: IBA biological aspect of ancestor; IEA electronic annotation

Genes annotated directly (2):
- A0A8V0Y9D4: enables, IBA; IEA
- STBD1 (starch binding domain 1): enables, IEA

Genes annotated directly: enables, IBA (4):
- LOC121111712 (protein phosphatase 1 regulatory subunit 3E-like)
- PPP1R3A (protein phosphatase 1 regulatory subunit 3A)
- GINS4 (GINS complex subunit 4 (Sld5 homolog))
- PPP1R3D (protein phosphatase 1 regulatory subunit 3D)
